Organism: Danio rerio
Source: FishEnrichr library GO Biological Process GeneRIF Predicted zscore
Set type: genes predicted for the term from their co-expression with genes already linked to it

Genes (67):
abcc6a, acvrl1, agr2, agt, aldh1l1, atp1a1a.2, bmp2a, bmp3, cat, ccdc80, clcn2c, cldn15lb, col11a2, col2a1a, col9a1b, crabp2a, cyp26b1, dio1, dio2, elovl2, entpd5a, epas1b, epcam, esr2b, f10,
fgfr3, foxa2, foxi3a, foxq1a, foxq1b, gadd45aa, gadd45ab, gata3, gcm2, gpx4a, grhl1, id3, ifi30a, igfbp2a, igfbp3, ihha, ihhb, leg1.1, leg1.2, loxl3b, met, mkxa, mmp11a, net1, ngs,
pax1b, pax9, rasl11b, scn1ba, scube3, sdc2, sema3d, serpine1, shbg, shha, shhb, slc12a10.2, slco1d1, smad1, sparc, tfa, wnt16

Gene list: regulation of epidermal cell differentiation (GO:0045604)
